male pronucleus
Caenorhabditis elegans, Gene Ontology annotations

The pronucleus originating from the spermatozoa that was involved in fertilization.

Identifier: GO:0001940
Parent terms: is a pronucleus
Aspect: cellular component
Evidence codes: IDA direct assay

Genes annotated directly (1):
- mei-2 (Meiotic spindle formation protein 2): located in, IDA PMID:10809666
